GO term: transmembrane transport from lysosomal lumen to cytosol
Species: Rattus norvegicus
Database: Gene Ontology annotations
Description: The directed movement of a solute from the lysosomal lumen across the lysosomal membrane and into the cytosol.
Identifier: GO:0170063
Synonyms: export from lysosome lumen to cytosol
Parent terms: is a lysosomal transport; is a vacuolar transmembrane transport
Child terms with annotated genes: dipeptide transmembrane transport from lysosomal lumen to cytosol (1)
Aspect: biological process
Evidence codes: ISO sequence orthology; ISS sequence or structural similarity

Genes annotated directly (1):
- Slc45a1 (solute carrier family 45, member 1): involved in, ISS; ISO

Further genes annotated to more specific terms (1):
Mfsd1
